# positive regulation of RNA export from nucleus

Organism: Homo sapiens
Source: Gene Ontology annotations
Aspect: biological process
Evidence codes: IDA direct assay; IMP mutant phenotype; ISS sequence or structural similarity

Any process that activates or increases the frequency, rate or extent of directed movement of RNA from the nucleus into the cytoplasm.

Genes annotated directly (5):
- NRDE2 (NRDE-2, necessary for RNA interference, domain containing): involved in, IMP PMID:30842217
- DHX9 (DExH-box helicase 9): involved in, IDA PMID:11402034
- CPSF6 (cleavage and polyadenylation specific factor 6): involved in, IMP PMID:19864460
- NCBP2 (nuclear cap binding protein subunit 2): involved in, ISS
- KHDRBS1 (KH RNA binding domain containing, signal transduction associated 1): involved in, IDA PMID:21613532

Identifier: GO:0046833
Synonyms: positive regulation of RNA export from cell nucleus; positive regulation of RNA export out of nucleus; positive regulation of RNA transport from nucleus to cytoplasm; positive regulation of RNA-nucleus export; up regulation of RNA export from nucleus; up-regulation of RNA export from nucleus
Parent terms: is a positive regulation of nucleobase-containing compound transport; is a positive regulation of nucleocytoplasmic transport; is a regulation of RNA export from nucleus
Regulates: positively regulates RNA export from nucleus
